abdominal obesity-metabolic syndrome 1
Mus musculus, Alliance of Genome Resources disease annotations

An abdominal obesity-metabolic syndrome characterized by insulin resistance and hyperinsulinemia, dyslipidemia, essential hypertension, abdominal obesity, glucose intolerance or noninsulin-dependent diabetes mellitus and an increased risk of cardiovascular events.

Identifier: DOID:14221
Synonyms: AOMS1; dysmetabolic syndrome X; metabolic syndrome X
Parent terms: is a abdominal obesity-metabolic syndrome
Evidence codes: IEA electronic annotation; TAS traceable author statement

Associated genes (11):
- Atp2a2 (ATPase, Ca++ transporting, cardiac muscle, slow twitch 2): implicated via orthology, IEA based on Atp2a2 (Rno)
- Bax (BCL2-associated X protein): marker via orthology, IEA based on Bax (Rno)
- Bcl2 (B cell leukemia/lymphoma 2): marker via orthology, IEA based on Bcl2 (Rno)
- Enpp1 (ectonucleotide pyrophosphatase/phosphodiesterase 1): implicated via orthology, IEA based on ENPP1 (Hsa)
- Fadd (Fas associated via death domain): marker via orthology, IEA based on Fadd (Rno)
- Fas (Fas cell surface death receptor): marker via orthology, IEA based on Fas (Rno)
- Hsd11b1 (hydroxysteroid 11-beta dehydrogenase 1): implicated, TAS (Tg(Fabp4-Hsd11b1)7Jesf) PMID:11739957 | implicated via orthology, IEA based on Hsd11b1 (Rno)
- Lep (leptin): implicated, TAS (Lep<ob>) PMID:25144618
- Lpl (lipoprotein lipase): implicated via orthology, IEA based on Lpl (Rno)
- Tmem18 (transmembrane protein 18): implicated via orthology, IEA based on Tmem18 (Dme)
- Trp53inp1 (transformation related protein 53 inducible nuclear protein 1): implicated, TAS (Trp53inp1<tm1Acar>) PMID:25828351
